MP_INCREASED_SUSCEPTIBILITY_TO_DIET_INDUCED_HEPATIC_STEATOSIS
Mus musculus, MSigDB 2026.2.Mm, Mammalian Phenotype Ontology

more likely than normal to develop diet-induced hepatic steatosis

Exact source: MP:0031269

Members (20):
2010003K11Rik, Adipoq, Aida, Ank2, Bmal1, C1qtnf12, Ces2a, Clspn, Enpp6, Fndc5, Hacl1, Hmgcr, Lepr, Ninj2, Otud3, Plaat3, Ppa1, Prdx5, Rpl26, Slc25a47
